Organism: Homo sapiens
Source: Harmonizome dataset GO Cellular Component Annotations 2015
Set type: cellular component

Genes (40):
ACADVL, ATAD3A, ATP5F1B, CLPX, CPS1, DBT, DDX28, DHX30, DNA2, GRSF1, HADHA, HADHB, HSPA9, LONP1, LRPPRC, LRRC59, MPG, MTERF1, MTERF2, POLDIP2, POLG, POLG2, POLRMT, SHMT2, SLC25A5,
SOD2, SSBP1, SUPV3L1, TEFM, TERT, TFAM, TFB1M, TFB2M, TOP1MT, TRMT10C, TUFM, TWNK, UQCC2, VDAC1, VDAC2

Gene set: mitochondrial nucleoid
The region of a mitochondrion to which the DNA is confined. (Gene Ontology, GO_0042645)
Link: http://amigo.geneontology.org/amigo/term/GO:0042645
